riboflavin synthase complex
Candida tropicalis MYA-3404, Gene Ontology annotations

An flavoprotein that catalyzes the reaction the breakdown of dimethyl(ribityl)lumazine to form riboflavin and ribitylamino-amino-dihydroxypyrimidine.

Identifier: GO:0009349
Parent terms: is a transferase complex
Aspect: cellular component
Evidence codes: IEA electronic annotation

Genes annotated directly (1):
- RIB4 (lumazine synthase): part of, IEA
